Organism: Homo sapiens
Source: ENCORI (starBase), predicted sites supported by Argonaute CLIP-seq

Targets (397):
ABCA3, ABCC5, ABHD2, ABITRAM, ABL2, ABLIM1, AC020915.4, AC068580.4, ACACA, ACADM, ACAP2, ACLY, ACTR6, ACVR2B, ADARB1, AEBP2, AGPAT4, AGTRAP, AK2, AL358472.7, AMFR, AMMECR1L, ANKRD52, ANTXR2, AQP3,
ARPC5L, ARRB1, ASB7, ASH1L, ATP1A1, ATXN7L3B, AURKA, AZIN1, B4GALT5, BACC1, BAG3, BCL2L2, BCL2L2-PABPN1, BCL7A, BEND4, BICC1, BMPR2, BNIP3L, BRI3BP, C1orf198, CACFD1, CACNG8, CALCOCO2, CAMK2N1, CAMKK2,
CAMLG, CAMSAP2, CAMTA2, CASC3, CBFB, CCDC47, CCNJ, CD34, CDK14, CDK5R1, CDS2, CELF1, CEMIP2, CEP104, CGGBP1, CHD5, CHRNA2, CHST14, CLCN5, CNOT1, CNOT6, CNOT6L, CNOT9, CNTNAP1, COPS7B,
CORO1C, COX4I1, CRTC2, CRTC3, CSRP1, CTDSP2, CYLD, DAB2IP, DBN1, DBNL, DCAF7, DCUN1D3, DIXDC1, DNAJB14, DNAJC11, DOLPP1, DPH2, DVL3, DYNLL2, E2F5, EDEM1, EGLN3, ELOVL1, ELOVL6, EMD,
ERBIN, ERG28, ERVK3-1, ESPL1, ESYT2, FAF1, FAM120AOS, FAM180A, FBRS, FBXL17, FBXO30, FNBP1L, FOXN2, FOXN3, FRS2, FUT8, GABRA1, GFRA1, GINM1, GINS3, GJA1, GLI4, GNAI2, GNPTAB, GNS,
GOLPH3L, GOLT1B, GPAM, GPD1L, GPM6B, GPR137C, GSTM3, GUCY1A2, H3-3B, H3-7, HCLS1, HECTD1, HEG1, HEY1, HIC2, HIPK2, HMGCS1, HNRNPA3, HNRNPU, HOMER2, HS2ST1, HSPA4, HSPH1, IFITM10, IFT54,
IGF2BP1, IL6ST, INPP5F, IP6K1, ITPR3, JMY, KDM3B, KDM4A, KIAA0513, KIAA1217, KIDINS220, KLF10, KLF3, KLHL28, KMT2A, KMT2D, KPNA4, L3HYPDH, LCOR, LHFPL2, LHFPL6, LIN7A, LPAR3, LRP6, LRP8,
LSP1, LTBP3, LUZP1, LZTFL1, MAFG, MAP3K1, MAP3K3, MAPK3, MARCHF6, MARK2, MCFD2, MECP2, MED13, MEF2A, METTL2B, MKRN1, MLLT6, MLX, MPZL1, MRPL49, MRPS25, MRPS27, MSH6, MSI2, MTF1,
MVD, MXD1, MYEF2, MYO1B, MYRF, N4BP1, NACC2, NAV2, NAV3, NBEA, NCAPD2, NEK9, NFAT5, NFE2L1, NFIA, NKAPD1, NLGN2, NPTN, NPTXR, NR3C1, NRP1, NSD1, NUCKS1, NUP155, NUP98,
NXF1, NXPH1, OPLAH, OSBP2, OXCT1, PABPN1, PAK2, PAQR3, PARP1, PAWR, PAXBP1, PCDH1, PCYT2, PDCD2, PDLIM3, PDLIM5, PDRG1, PDZD4, PEDS1-UBE2V1, PERP, PEX19, PHC2, PIK3AP1, PIKFYVE, PKIA,
PKN2, PNISR, PNO1, PNPO, POLR1F, POMK, POR, PPARGC1B, PPP1R14C, PREP, PRKAA1, PRKAB2, PRKAR2A, PRKCB, PRR14L, PRRG4, PRTG, PTAR1, PTBP2, PTGER4, PTPMT1, PTPN1, PURA, PVR, QSOX1,
RAB22A, RAB31, RAB35, RAB5B, RALGAPB, RAP1B, RAP2A, RASSF3, RC3H2, RCHY1, REST, RFX7, RGS16, RIMS3, RLF, RMND5A, RNASEK-C17orf49, RNF34, RPL22L1, RREB1, RTN3, RUBCNL, SACS, SAP30BP, SBK1,
SEC14L1, SEC24C, SECISBP2, SEMA6B, SERINC3, SERPING1, SESTD1, SETD2, SF1, SH2B1, SLC24A2, SLC25A38, SLC36A1, SLC39A1, SLC5A3, SLC68A1, SLITRK5, SMIM14, SMNDC1, SMUG1, SNX6, SOX4, SPNS1, SPSB1, SS18L1,
SSH3, STARD4, STAU1, STK4, STX6, SYNGR2, SZRD1, TANC2, TBC1D22B, TBX2, TFRC, TGDS, TGFBR3, TGOLN2, TLCD5, TMED8, TMEM100, TMEM181, TMEM245, TMEM248, TMEM250, TMEM260, TMEM33, TMEM47, TMOD3,
TNPO3, TNRC6B, TOMM20, TP53INP2, TRAF4, TRIB1, TRIM22, TRPM7, TRPS1, TSC22D3, TTLL12, TUB, TXLNG, UBE2V1, UNK, USP25, VANGL2, VPS37B, VPS41, VTI1A, WDR26, WDR43, WEE1, WWP1, YOD1,
ZBTB34, ZC3H7B, ZDHHC20, ZFAND6, ZHX3, ZMAT3, ZNF200, ZNF207, ZNF226, ZNF430, ZNF436, ZNF451, ZNF507, ZNF516, ZNF609, ZNF639, ZNF652, ZNF74, ZNF740, ZNF784, ZNRF2, ZNRF3

microRNA: hsa-miR-129-1-3p
